Transcription factor: AT4G31060
Species: Arabidopsis thaliana
Database: AGRIS AtRegNet

DAP-seq targets, PMID 27203113 (2617):
4CL1, 4CL3, 4CL5, AAE5, AAO2, AAP2, AAT, ABC1, ABCA5, ABCB1, ABCB17, ABCB22, ABCB9, ABCG1, ABCG12, ABCG18, ABCG5, ABCI21, ABI1, ABO5, ABR1, ACA10, ACBP3, ACR7, ADF5,
ADK1, ADS1, ADS2, ADT1, ADT6, AFH1, AGC2-1, AGD6, AGF1, AGL77, AGL93, AGO10, AGP17, AGP18, AGP31, AGP4, AGP6, AHG1, AHL1, AHL20, AILP1, AIRP2, AK-HSDH I, AKINBETA1, AKRP,
ALC, ALDH2B7, ALMT9, AME3, AMK2, AMR1, AMY3, ANK1, ANL2, ANNAT3, AOX2, AP4.3A, APG8A, APRR2, APRR4, ARA12, ARC5, ARC6, ARF10, ARF17, ARF6, ARIA, ARLA1C, ARP6, ARR11,
ARR4, AS2, ASA2, ASG3, ASHR2, ASP2, ASPG1, ASPGB1, AT-HF, AT-HSFB2B, At17.1, AT1G01180, AT1G01225, AT1G01350, AT1G01453, AT1G01810, AT1G01930, AT1G02070, AT1G02110, AT1G02180, AT1G02330, AT1G02370, AT1G02391, AT1G02405, AT1G02550,
AT1G02710, AT1G02810, AT1G02890, AT1G02960, AT1G03220, AT1G03350, AT1G03620, AT1G04330, AT1G04430, AT1G04480, AT1G04660, AT1G04680, AT1G04800, AT1G04930, AT1G05135, AT1G05140, AT1G05270, AT1G05310, AT1G05870, AT1G06148, AT1G06330, AT1G06640, AT1G06880, AT1G06980, AT1G07200,
AT1G07280, AT1G07650, AT1G07870, AT1G08050, AT1G08180, AT1G08210, AT1G08270, AT1G08870, AT1G09157, AT1G09176, AT1G09575, AT1G09800, AT1G09920, AT1G10140, AT1G10350, AT1G10690, AT1G10747, AT1G10865, AT1G11070, AT1G11125, AT1G11360, AT1G11550, AT1G11608, AT1G11700, AT1G11730,
AT1G11740, AT1G11770, AT1G11850, AT1G11915, AT1G11930, AT1G12050, AT1G12380, AT1G12570, AT1G12810, AT1G13310, AT1G13350, AT1G13370, AT1G13390, AT1G13820, AT1G13930, AT1G14090, AT1G14390, AT1G14450, AT1G14590, AT1G14670, AT1G14680, AT1G14780, AT1G15060, AT1G15370, AT1G15800,
AT1G15825, AT1G15830, AT1G15840, AT1G16080, AT1G16445, AT1G16520, AT1G16630, AT1G16650, AT1G16680, AT1G16840, AT1G16850, AT1G17270, AT1G17620, AT1G18120, AT1G18290, AT1G18360, AT1G18440, AT1G18680, AT1G19000, AT1G19110, AT1G19170, AT1G19190, AT1G19230, AT1G19500, AT1G19620,
AT1G19835, AT1G19960, AT1G20132, AT1G20270, AT1G20500, AT1G20770, AT1G20970, AT1G20990, AT1G21010, AT1G21520, AT1G21530, AT1G21670, AT1G21770, AT1G22230, AT1G22290, AT1G22410, AT1G22480, AT1G22540, AT1G22610, AT1G22720, AT1G22910, AT1G23030, AT1G23040, AT1G23074, AT1G23201,
AT1G23220, AT1G23300, AT1G23510, AT1G23560, AT1G24290, AT1G24485, AT1G24530, AT1G25320, AT1G25370, AT1G25400, AT1G25510, AT1G25570, AT1G26090, AT1G26370, AT1G26650, AT1G26660, AT1G26850, AT1G26880, AT1G27000, AT1G27020, AT1G27090, AT1G27210, AT1G28390, AT1G28447, AT1G28600,
AT1G28630, AT1G28685, AT1G29160, AT1G29195, AT1G29240, AT1G29290, AT1G29470, AT1G29530, AT1G29730, AT1G29760, AT1G29790, AT1G29980, AT1G30700, AT1G30720, AT1G30730, AT1G30780, AT1G30800, AT1G31150, AT1G31240, AT1G31310, AT1G31710, AT1G31720, AT1G31760, AT1G31850, AT1G32290,
AT1G32630, AT1G32650, AT1G32928, AT1G32975, AT1G33250, AT1G33260, AT1G33265, AT1G33330, AT1G33450, AT1G33510, AT1G33610, AT1G33860, AT1G34110, AT1G35200, AT1G35220, AT1G35420, AT1G35560, AT1G35700, AT1G35830, AT1G36150, AT1G43245, AT1G44000, AT1G44191, AT1G44414, AT1G44890,
AT1G44940, AT1G45230, AT1G45688, AT1G45760, AT1G47271, AT1G47655, AT1G48280, AT1G48750, AT1G48960, AT1G49032, AT1G49150, AT1G49390, AT1G49450, AT1G49475, AT1G49490, AT1G49650, AT1G49740, AT1G50450, AT1G50660, AT1G50780, AT1G51355, AT1G51610, AT1G52087, AT1G52342, AT1G52510,
AT1G52910, AT1G53163, AT1G53210, AT1G53233, AT1G53260, AT1G53600, AT1G53610, AT1G54095, AT1G54200, AT1G54500, AT1G54520, AT1G55040, AT1G55360, AT1G55365, AT1G55430, AT1G55450, AT1G55690, AT1G55840, AT1G55928, AT1G56020, AT1G56500, AT1G56540, AT1G56670, AT1G57550, AT1G58643,
AT1G59970, AT1G60060, AT1G60150, AT1G60380, AT1G60505, AT1G60750, AT1G61080, AT1G61660, AT1G61730, AT1G61850, AT1G61920, AT1G61930, AT1G62240, AT1G62330, AT1G62450, AT1G62500, AT1G62520, AT1G62870, AT1G62981, AT1G63480, AT1G63550, AT1G63830, AT1G63980, AT1G64140, AT1G64142,
AT1G64450, AT1G64500, AT1G64530, AT1G64650, AT1G64700, AT1G64710, AT1G64870, AT1G65070, AT1G65385, AT1G65710, AT1G65950, AT1G66090, AT1G66480, AT1G66540, AT1G66890, AT1G67035, AT1G67340, AT1G67570, AT1G67760, AT1G67860, AT1G67865, AT1G67920, AT1G67950, AT1G68220, AT1G68330,
AT1G68340, AT1G68390, AT1G68400, AT1G68470, AT1G68568, AT1G69050, AT1G69080, AT1G69252, AT1G69580, AT1G69950, AT1G70150, AT1G70220, AT1G70270, AT1G70420, AT1G70630, AT1G70990, AT1G71170, AT1G71430, AT1G71850, AT1G71940, AT1G72120, AT1G72160, AT1G72175, AT1G72210, AT1G72500,
AT1G72600, AT1G72620, AT1G72790, AT1G73240, AT1G73320, AT1G73350, AT1G73430, AT1G73750, AT1G74640, AT1G75000, AT1G75360, AT1G75460, AT1G75550, AT1G75580, AT1G75670, AT1G75710, AT1G75800, AT1G75860, AT1G75880, AT1G75890, AT1G75960, AT1G76020, AT1G76070, AT1G76140, AT1G76185,
AT1G76240, AT1G76250, AT1G76460, AT1G76580, AT1G76610, AT1G76670, AT1G76728, AT1G76870, AT1G76880, AT1G76940, AT1G76970, AT1G77200, AT1G77260, AT1G77400, AT1G77730, AT1G77780, AT1G77855, AT1G77880, AT1G77932, AT1G78020, AT1G78040, AT1G78070, AT1G78260, AT1G78310, AT1G78410,
AT1G78560, AT1G78780, AT1G78830, AT1G78910, AT1G79030, AT1G79170, AT1G79245, AT1G79630, AT1G80060, AT1G80130, AT1G80140, AT1G80180, AT1G80610, AT1G80960, AT2G01008, AT2G01010, AT2G01023, AT2G01080, AT2G01480, AT2G01680, AT2G01970, AT2G02061, AT2G02780, AT2G02835, AT2G04090,
AT2G04150, AT2G04190, AT2G04280, AT2G04510, AT2G04790, AT2G04930, AT2G05580, AT2G05590, AT2G05753, AT2G05812, AT2G06025, AT2G07687, AT2G08986, AT2G09800, AT2G12462, AT2G12646, AT2G13440, AT2G13660, AT2G13960, AT2G15320, AT2G15440, AT2G15695, AT2G15765, AT2G15880, AT2G15980,
AT2G16210, AT2G16367, AT2G16750, AT2G17695, AT2G17860, AT2G17880, AT2G18010, AT2G18570, AT2G18670, AT2G19410, AT2G19572, AT2G20030, AT2G20110, AT2G20330, AT2G20590, AT2G20780, AT2G20784, AT2G20920, AT2G21045, AT2G21130, AT2G21230, AT2G21520, AT2G21830, AT2G21990, AT2G22122,
AT2G22270, AT2G22420, AT2G22590, AT2G22660, AT2G22900, AT2G23120, AT2G23390, AT2G23672, AT2G23690, AT2G23790, AT2G24170, AT2G24310, AT2G24420, AT2G24650, AT2G24945, AT2G25130, AT2G25200, AT2G25210, AT2G25430, AT2G25450, AT2G25697, AT2G25760, AT2G25800, AT2G25830, AT2G26120,
AT2G26240, AT2G26692, AT2G27080, AT2G27130, AT2G27240, AT2G27310, AT2G27390, AT2G27580, AT2G27935, AT2G28120, AT2G28440, AT2G28510, AT2G28810, AT2G29030, AT2G29660, AT2G29670, AT2G29970, AT2G30230, AT2G30320, AT2G30560, AT2G31005, AT2G31218, AT2G31560, AT2G31585, AT2G31940,
AT2G31990, AT2G32070, AT2G32170, AT2G32291, AT2G32350, AT2G32380, AT2G32415, AT2G32520, AT2G32580, AT2G32710, AT2G33410, AT2G33550, AT2G33690, AT2G34140, AT2G34300, AT2G34810, AT2G34970, AT2G35155, AT2G35260, AT2G35345, AT2G35540, AT2G35640, AT2G35840, AT2G35920, AT2G36090,
AT2G36130, AT2G36220, AT2G36320, AT2G36470, AT2G36520, AT2G36571, AT2G36632, AT2G36950, AT2G36970, AT2G37020, AT2G37310, AT2G37530, AT2G37580, AT2G37585, AT2G37660, AT2G37830, AT2G37950, AT2G37980, AT2G38030, AT2G38070, AT2G38520, AT2G38870, AT2G39020, AT2G39240, AT2G39430,
AT2G39980, AT2G40050, AT2G40116, AT2G40130, AT2G40200, AT2G40230, AT2G40233, AT2G40250, AT2G40360, AT2G40400, AT2G40600, AT2G40760, AT2G41170, AT2G41178, AT2G41231, AT2G41410, AT2G41610, AT2G41750, AT2G41890, AT2G42040, AT2G42220, AT2G42230, AT2G42270, AT2G42320, AT2G42520,
AT2G42550, AT2G42920, AT2G42990, AT2G43018, AT2G43140, AT2G43150, AT2G43580, AT2G44360, AT2G44630, AT2G44660, AT2G45040, AT2G45390, AT2G45460, AT2G45590, AT2G45610, AT2G45780, AT2G45870, AT2G46300, AT2G46520, AT2G46535, AT2G46630, AT2G46735, AT2G46850, AT2G46915, AT2G46940,
AT2G47550, AT2G47610, AT2G47844, AT2G47960, AT2G47970, AT2G48020, AT2G48090, AT3G01325, AT3G01400, AT3G01430, AT3G01570, AT3G01730, AT3G01810, AT3G01820, AT3G01930, AT3G02060, AT3G02242, AT3G02250, AT3G02280, AT3G02640, AT3G02740, AT3G02750, AT3G02930, AT3G03280, AT3G03440,
AT3G03726, AT3G03776, AT3G03890, AT3G04040, AT3G04140, AT3G04270, AT3G04550, AT3G04590, AT3G04640, AT3G04840, AT3G04890, AT3G04900, AT3G05100, AT3G05130, AT3G05280, AT3G05300, AT3G05470, AT3G06070, AT3G06130, AT3G06150, AT3G06240, AT3G06590, AT3G06780, AT3G07120, AT3G07310,
AT3G07320, AT3G07340, AT3G07350, AT3G07540, AT3G07565, AT3G07910, AT3G08810, AT3G09060, AT3G09310, AT3G09440, AT3G09580, AT3G09630, AT3G09850, AT3G09915, AT3G09980, AT3G10040, AT3G10080, AT3G10330, AT3G10430, AT3G10439, AT3G10440, AT3G10720, AT3G10760, AT3G10810, AT3G11100,
AT3G11320, AT3G11560, AT3G11580, AT3G11591, AT3G11770, AT3G12470, AT3G12970, AT3G13140, AT3G13175, AT3G13310, AT3G13410, AT3G13440, AT3G13500, AT3G13510, AT3G13672, AT3G13740, AT3G13845, AT3G13910, AT3G14240, AT3G14430, AT3G14480, AT3G14800, AT3G14890, AT3G15110, AT3G15180,
AT3G15200, AT3G15240, AT3G15250, AT3G15480, AT3G15520, AT3G15680, AT3G15780, AT3G16330, AT3G16510, AT3G17050, AT3G17130, AT3G17640, AT3G17720, AT3G17920, AT3G18145, AT3G18250, AT3G18310, AT3G18360, AT3G18535, AT3G18880, AT3G18930, AT3G18950, AT3G19020, AT3G19070, AT3G19274,
AT3G19320, AT3G19370, AT3G19550, AT3G19690, AT3G19910, AT3G19920, AT3G19990, AT3G20390, AT3G20820, AT3G21300, AT3G21330, AT3G21670, AT3G21755, AT3G22070, AT3G22160, AT3G22180, AT3G22410, AT3G22415, AT3G22490, AT3G22800, AT3G22968, AT3G22970, AT3G23090, AT3G23170, AT3G23370,
AT3G23450, AT3G23750, AT3G23760, AT3G23770, AT3G23840, AT3G24200, AT3G24480, AT3G24530, AT3G24600, AT3G24670, AT3G24840, AT3G25030, AT3G25060, AT3G25210, AT3G25240, AT3G25600, AT3G25790, AT3G25805, AT3G25960, AT3G26110, AT3G26130, AT3G26470, AT3G26510, AT3G26580, AT3G26590,
AT3G26700, AT3G26770, AT3G26930, AT3G26950, AT3G27025, AT3G27130, AT3G27250, AT3G27330, AT3G27416, AT3G27880, AT3G28140, AT3G28193, AT3G28200, AT3G28220, AT3G28330, AT3G28430, AT3G28590, AT3G28830, AT3G29037, AT3G29240, AT3G29300, AT3G29330, AT3G29773, AT3G30460, AT3G30737,
AT3G30834, AT3G30841, AT3G31425, AT3G32389, AT3G33055, AT3G33058, AT3G33575, AT3G41761, AT3G41979, AT3G42148, AT3G42150, AT3G42950, AT3G43220, AT3G43270, AT3G43520, AT3G43583, AT3G44140, AT3G44430, AT3G44610, AT3G44710, AT3G44798, AT3G44950, AT3G45310, AT3G45420, AT3G45770,
AT3G45965, AT3G46570, AT3G46990, AT3G47341, AT3G47670, AT3G47875, AT3G47980, AT3G48120, AT3G48240, AT3G48460, AT3G48510, AT3G48550, AT3G48600, AT3G48800, AT3G48860, AT3G49220, AT3G49230, AT3G49300, AT3G49350, AT3G49950, AT3G50140, AT3G50340, AT3G50390, AT3G50650, AT3G50685,
AT3G50790, AT3G50925, AT3G50940, AT3G51230, AT3G51370, AT3G51720, AT3G51750, AT3G52105, AT3G52470, AT3G52480, AT3G52500, AT3G52605, AT3G52800, AT3G52960, AT3G53840, AT3G53940, AT3G53950, AT3G54290, AT3G54450, AT3G54630, AT3G54802, AT3G54925, AT3G55290, AT3G55430, AT3G55690,
AT3G55700, AT3G55720, AT3G55810, AT3G55840, AT3G55940, AT3G56270, AT3G56770, AT3G57120, AT3G57400, AT3G57420, AT3G57470, AT3G57500, AT3G57640, AT3G57750, AT3G57780, AT3G58140, AT3G58180, AT3G58630, AT3G58640, AT3G58795, AT3G58860, AT3G59052, AT3G59068, AT3G59290, AT3G59660,
AT3G59940, AT3G60110, AT3G60270, AT3G60380, AT3G60410, AT3G60730, AT3G60897, AT3G60965, AT3G60966, AT3G61020, AT3G61200, AT3G61680, AT3G61690, AT3G61829, AT3G61950, AT3G62590, AT3G62620, AT3G63095, AT4G00300, AT4G00390, AT4G00467, AT4G00530, AT4G00755, AT4G00890, AT4G01110,
AT4G01200, AT4G01240, AT4G01270, AT4G01400, AT4G01410, AT4G01670, AT4G01810, AT4G01985, AT4G02010, AT4G02360, AT4G02420, AT4G02820, AT4G03260, AT4G03340, AT4G03460, AT4G03600, AT4G03823, AT4G04601, AT4G04990, AT4G05070, AT4G05260, AT4G06474, AT4G06700, AT4G07965, AT4G08170,
AT4G08330, AT4G08340, AT4G08555, AT4G08580, AT4G09340, AT4G09560, AT4G09580, AT4G10130, AT4G10270, AT4G10390, AT4G10895, AT4G11040, AT4G11270, AT4G11870, AT4G11876, AT4G11950, AT4G12050, AT4G12290, AT4G12432, AT4G12650, AT4G12790, AT4G12980, AT4G13110, AT4G13270, AT4G13370,
AT4G13600, AT4G13720, AT4G14090, AT4G14135, AT4G14300, AT4G14470, AT4G14970, AT4G15120, AT4G15260, AT4G15650, AT4G15840, AT4G16040, AT4G16240, AT4G16450, AT4G16490, AT4G16550, AT4G16670, AT4G17100, AT4G17260, AT4G17420, AT4G17440, AT4G17718, AT4G17790, AT4G17840, AT4G17975,
AT4G18000, AT4G18030, AT4G18520, AT4G18530, AT4G18570, AT4G18650, AT4G18670, AT4G19390, AT4G19410, AT4G19420, AT4G19610, AT4G20040, AT4G20210, AT4G20310, AT4G20820, AT4G20840, AT4G20880, AT4G21140, AT4G21192, AT4G21437, AT4G21740, AT4G21780, AT4G22020, AT4G22290, AT4G22320,
AT4G22505, AT4G22580, AT4G22592, AT4G22620, AT4G22770, AT4G23030, AT4G23090, AT4G23420, AT4G23500, AT4G23520, AT4G23530, AT4G23540, AT4G24060, AT4G24170, AT4G24760, AT4G24780, AT4G24970, AT4G25660, AT4G26030, AT4G26480, AT4G26540, AT4G26830, AT4G26940, AT4G27585, AT4G27720,
AT4G28080, AT4G28330, AT4G28460, AT4G28480, AT4G28550, AT4G28790, AT4G29000, AT4G29020, AT4G29030, AT4G29110, AT4G29240, AT4G29250, AT4G29310, AT4G29360, AT4G29400, AT4G29590, AT4G29610, AT4G29780, AT4G29850, AT4G30040, AT4G30097, AT4G30150, AT4G30250, AT4G30370, AT4G31880,
AT4G31890, AT4G32030, AT4G32780, AT4G32920, AT4G33160, AT4G33310, AT4G33440, AT4G33660, AT4G33870, AT4G33945, AT4G33970, AT4G34090, AT4G34280, AT4G34310, AT4G34480, AT4G34500, AT4G34540, AT4G34750, AT4G34960, AT4G35025, AT4G35240, AT4G35320, AT4G35510, AT4G35850, AT4G35985,
AT4G36230, AT4G36580, AT4G36610, AT4G36700, AT4G36750, AT4G36970, AT4G36988, AT4G37250, AT4G37420, AT4G37432, AT4G37445, AT4G37660, AT4G37690, AT4G37895, AT4G38090, AT4G38260, AT4G38401, AT4G38405, AT4G38552, AT4G38760, AT4G39050, AT4G39170, AT4G39345, AT4G39570, AT4G39600,
AT4G39760, AT4G39795, AT4G39838, AT4G39952, AT4G40070, AT5G01110, AT5G01170, AT5G01200, AT5G01250, AT5G01420, AT5G01670, AT5G01740, AT5G01790, AT5G01849, AT5G01880, AT5G01970, AT5G01980, AT5G01990, AT5G02160, AT5G02430, AT5G02450, AT5G02460, AT5G02760, AT5G02870, AT5G02890,
AT5G02970, AT5G03030, AT5G03060, AT5G03140, AT5G03380, AT5G03660, AT5G04160, AT5G04170, AT5G04390, AT5G04420, AT5G04680, AT5G04690, AT5G04810, AT5G04960, AT5G05050, AT5G05090, AT5G05250, AT5G05300, AT5G05330, AT5G05550, AT5G05570, AT5G05790, AT5G05820, AT5G06280, AT5G06330,
AT5G06590, AT5G06670, AT5G06700, AT5G07730, AT5G08320, AT5G08390, AT5G08540, AT5G09430, AT5G09760, AT5G09975, AT5G10040, AT5G10130, AT5G10340, AT5G10410, AT5G11090, AT5G11230, AT5G11460, AT5G11550, AT5G11700, AT5G11770, AT5G11840, AT5G11850, AT5G11900, AT5G11930, AT5G11990,
AT5G12100, AT5G12460, AT5G12940, AT5G13100, AT5G13830, AT5G14011, AT5G14130, AT5G14230, AT5G14370, AT5G14690, AT5G14790, AT5G14860, AT5G14920, AT5G15060, AT5G15581, AT5G15620, AT5G15660, AT5G15740, AT5G15750, AT5G15820, AT5G15940, AT5G16210, AT5G16350, AT5G16550, AT5G16730,
AT5G17150, AT5G17460, AT5G17600, AT5G17760, AT5G17780, AT5G18370, AT5G18460, AT5G18540, AT5G18610, AT5G18850, AT5G19025, AT5G19090, AT5G19110, AT5G19257, AT5G19290, AT5G19570, AT5G19630, AT5G19730, AT5G20110, AT5G20160, AT5G21020, AT5G21080, AT5G21100, AT5G22090, AT5G22100,
AT5G22310, AT5G22390, AT5G23100, AT5G23430, AT5G23520, AT5G23575, AT5G23760, AT5G23920, AT5G23930, AT5G23955, AT5G24070, AT5G24430, AT5G24570, AT5G24820, AT5G25100, AT5G26680, AT5G26790, AT5G26960, AT5G27095, AT5G27690, AT5G27810, AT5G27990, AT5G28295, AT5G28300, AT5G28442,
AT5G29613, AT5G31804, AT5G32450, AT5G33280, AT5G34790, AT5G34930, AT5G35160, AT5G35180, AT5G35570, AT5G35660, AT5G35698, AT5G35760, AT5G35870, AT5G35960, AT5G36210, AT5G37250, AT5G37550, AT5G38300, AT5G38310, AT5G38600, AT5G38610, AT5G38720, AT5G39020, AT5G39410, AT5G39785,
AT5G40310, AT5G40316, AT5G40450, AT5G40460, AT5G40540, AT5G40620, AT5G40800, AT5G40860, AT5G41140, AT5G41450, AT5G41580, AT5G41810, AT5G41850, AT5G41860, AT5G41870, AT5G41900, AT5G41940, AT5G42050, AT5G42120, AT5G42720, AT5G42860, AT5G43020, AT5G43150, AT5G43410, AT5G43440,
AT5G43660, AT5G43680, AT5G43870, AT5G44040, AT5G44060, AT5G44080, AT5G44220, AT5G44230, AT5G44260, AT5G44350, AT5G44565, AT5G44570, AT5G44575, AT5G45000, AT5G46260, AT5G46640, AT5G46730, AT5G46870, AT5G46874, AT5G46890, AT5G46900, AT5G47290, AT5G47380, AT5G47420, AT5G47550,
AT5G47830, AT5G48020, AT5G48500, AT5G48560, AT5G48730, AT5G48900, AT5G49110, AT5G49138, AT5G49180, AT5G49280, AT5G49350, AT5G49370, AT5G49440, AT5G49560, AT5G49600, AT5G49790, AT5G49920, AT5G50010, AT5G50011, AT5G50012, AT5G50020, AT5G50360, AT5G50450, AT5G50860, AT5G51440,
AT5G51590, AT5G51670, AT5G51770, AT5G51800, AT5G51910, AT5G51920, AT5G52430, AT5G53220, AT5G53260, AT5G53270, AT5G53750, AT5G53850, AT5G54210, AT5G54300, AT5G54400, AT5G54630, AT5G54720, AT5G55070, AT5G55100, AT5G55180, AT5G55340, AT5G55350, AT5G55410, AT5G55855, AT5G55860,
AT5G55893, AT5G56070, AT5G56140, AT5G56240, AT5G56590, AT5G56880, AT5G56890, AT5G57010, AT5G57035, AT5G57070, AT5G57080, AT5G57123, AT5G57310, AT5G57340, AT5G57710, AT5G58000, AT5G58020, AT5G58090, AT5G58530, AT5G58680, AT5G59000, AT5G59130, AT5G59170, AT5G59210, AT5G60250,
AT5G60460, AT5G60615, AT5G60800, AT5G60990, AT5G61350, AT5G61412, AT5G61610, AT5G61990, AT5G62065, AT5G62210, AT5G62560, AT5G62580, AT5G62720, AT5G62770, AT5G62820, AT5G62890, AT5G63130, AT5G63350, AT5G63410, AT5G64230, AT5G64320, AT5G64640, AT5G64735, AT5G65170, AT5G65220,
AT5G65300, AT5G65320, AT5G65470, AT5G65530, AT5G65650, AT5G65660, AT5G65740, AT5G65860, AT5G65880, AT5G65920, AT5G66240, AT5G66770, AT5G66810, AT5G66940, AT5G67000, AT5G67340, AT5G67455, AT5G67550, AT5G67630, AT5G67640, ATA1, AtATG18a, ATBET12, ATBETAFRUCT4, ATCHR12,
ATCSLA09, ATG18C, ATG18G, ATG8E, ATG8H, ATHB13, AtHB23, ATHM2, ATHXK4, ATK2, ATL5, ATL9, ATM, ATMDAR2, ATMS1, ATPMEPCRB, ATPMEPCRD, ATRER1C1, AtRZ-1c, ATX1, ATZW10, AUX1, AVA-P2, AVP1, AXS2,
B73, BAG1, BAM1, BAM5, BAP2, BBX12, BBX13, BBX21, BBX30, BBX31, BCAT3, BCB, BEE2, BEH1, BEL10, BEN1, BETA-OHASE 1, BGAL10, BGAL3, BGLU6, bHLH093, BIP2, BLH2, BLH4, BLI,
BME3, BMY3, BNQ2, BPM1, BPM4, BRD4, BRIZ1, BSK10, BSK11, BSK2, BSK7, BSK9, BT1, BT3, BTF3, BUBR1, BXL2, BZIP25, BZIP34, bZIP5, BZO1, BZO2H1, C/VIF2, C4H, CAF2,
CAK4, CARB, CAT3, CAT6, CAX7, CBL3, CCD7, CCD8, CcdA, CCP2, CCR1, CCR3, CDC48C, CDI, CDPK1, CEJ1, CEL5, CESA1, CESA2, CESA5, CESA6, CEV1, CHLM, CHR1, CHX24,
CIA2, CIB1, CID11, CINV1, CIP8, CK1, CKX7, CLC-D, CLC-E, CLC-F, CLE12, CLE14, CLE16, CLE27, CLE43, CLE5, CLH1, CLS, CLT3, CML41, CMPG2, CNGC15, CNGC18, COB, COBL5,
COBL7, COL5, COPT3, COS1, COX17, CP1, CPK4, CPK5, CPL3, Cpn60alpha2, Cpn60beta3, CPSF30, CPSF73-II, cPT4, CRCK2, CRF1, CRF6, CRF8, CRK10, CRK20, CRK32, CSDP1, CSI1, CSLA02, CSLB04,
CSLC04, CSLC5, CSLD2, CSP3, CSP41A, CTL2, CUC2, CUL4, CWLP, CXE16, CYCD4;2, cycp3;1, CYCP3;2, CYP705A23, CYP706A4, CYP707A2, CYP71, CYP714A2, CYP718, CYP71B10, CYP71B22, CYP71B31, CYP71B5, CYP72C1, CYP76C1,
CYP77A9, CYP77B1, CYP78A7, CYP78A9, CYP81D2, CYP82G1, CYP84A4, CYP86A1, CYP86A2, CYP91A2, CYP94B1, CYP94B2, CYP94D1, CYT1, DAA1, DDF1, DEAR2, DEAR3, DELTA-TIP, DGR2, DHS1, DIC3, DL1B, DOF1, DPA4,
DRT112, DTX35, E2F3, EB1B, EBP, ECI1, ECP63, ECT5, EDA18, EDA6, EGL3, EIR1, ELF7, EMB1789, EMB2219, EMB2271, emb2444, emb2458, EMB2730, emb2742, EMB2766, EMB2770, EMB2795, EMB3135, EMB3143,
ENODL14, ENODL15, ENODL16, ENODL17, ENODL19, ENODL8, ENODL9, ERD1, ERD10, ERD2, ERD3, ERF-1, ERF11, ERF4, ERF6, ERF7, ERF8, ERF9, ERL1, ERS2, ETP1, EULS3, EXL4, EXL7, EXO70D3,
EXPA10, EXPA12, EXPA4, EXPB1, EXPB3, FBA4, FBD1, FBH1, FBH2, FBH3, FBH4, FBL17, FBW2, FCLY, FEZ, FH4, FH6, FH8, FIB2, FIO1, FIP1, FLA1, FLA15, FLA16, FLA17,
FLA2, FLA20, FLA7, FLA8, FP3, FRI, FRO1, FTRA1, ftsh10, FTSH6, FTSZ1-1, FU, FZL, GAE1, GAE3, GAE6, GalAK, GALS1, GALS2, GAMMA-H2AX, GATA1, GATA12, GATA4, GATA5, GATA7,
GATA9, GATL2, GATL3, GATL7, GAUT1, GAUT11, GAUT4, GAUT9, GCL1, GCR1, GDU6, GGP1, GGT2, GH3.1, GH9A1, GH9B18, GH9B7, GH9B8, GH9C2, GID1A, GIK, GIS2, GL3, GlcNAc1pUT1, GLDH,
GLK2, GLP10, GLT1, GolS1, GolS3, GPAT3, GPAT6, GPP1, GPRI1, GPX5, GR, GRP2, GRP23, GRP2B, GRP5, GRP7, GSTU13, GSTU6, GT18, GTE8, GulLO6, GUS1, GUS2, GXMT1, GYRA,
H2AXA, HA2, HA3, HAI1, HAI2, HAM1, HAM2, HAT22, HB-2, HB-7, HB16, HB21, HB23, HB25, HB27, HB30, HB32, HB33, HB34, HCAR, HCD1, HCF107, HCF243, HDA6, HDG11,
HEC1, HEC3, HEN4, HINT 2, HIPP27, HKL3, HL, HLS1, HMGA, HMT-1, Hop1, HPR3, HRS1, HSF1, HSF4, HSFA3, HSFB4, HSL1, HTA12, HTB2, HVA22D, HVA22E, IAR4, IBH1, IBR10,
ICK1, ICK3, ICK5, ICL, ICME-LIKE1, IDD12, IDD4, IDL5, IGPD, ILP1, IMPA-2, INP1, INVH, IPT2, IQD16, iqd21, IQD23, IQD24, IQD3, IQD31, iqd32, IRE1A, IRX15-L, JAG, JAR1,
JAZ10, JAZ4, JMJD5, JP630, KAI2, KAK, KAN3, KCO5, KDTA, KEA4, KIN11, KNAT3, KNAT4, KNAT7, KPHMT1, KRP2, KT1, LAC1, LAC10, LAC8, LACS1, LACS3, LARP1a, LARP1c, LARP6b,
LARP6c, LAS, LBA1, LBD11, LBD20, LBD29, LBD38, LBD9, LCR66, LDL1, LECRKA4.1, LFR, LGO, LGT8, LGT9, LHCA2, LHCB4.2, LIL3:1, LOH1, LOX4, LPA1, LPAT2, LRL1, LRP1, LRX1,
LRX2, LRX3, LSH2, LSH4, LSH6, LSP1, LSU2, LTI78, LTL1, LUL3, LUP5, LYK5, LYM1, MAKR1, MAKR2, MAN2, MAN5, MAP65-8, MAP70-1, MAP70-2, MAPKKK15, MAPKKK18, MAPKKK19, MAPKKK20, MAT3,
MCM4, MCM6, MCT2, MED22B, MEE15, MEE21, MEE23, MEE26, MEE31, MEE50, MEE59, MEF18, MEI1, MES7, MGL, MGP4, MGT10, MGT4, MGT7, MIND, MIR166a, MIR166g, MIR170, MIR171b, MIR408,
MIR777, MIR844, MIRO2, MKS1, MLO8, MLP423, MOL1, MORF1, MORF6, MOT2, MPK19, MPK20, MRPL11, MS5, MSBP1, MSL4, MSR1, MSR2, MSS3, MTHFR1, MTHFR2, MTO1, MTO3, MUR3, MVP1,
MYB0, MYB106, MYB12, MYB22, MYB25, MYB26, MYB29, MYB3R-5, MYB73, MYB77, MYBR1, MYC2, NAC028, NAC042, NAC046, NAC062, NAC067, NAC073, NAC2, NADP-ME4, NAGK, NAGS1, NATA1, NAXT1, NBR1,
NCED2, NCED5, NCED6, NCED9, NCRK, NDL1, NDL2, NDL3, NEK3, NF-YB2, NF-YB3, NF-YC13, NF-YC7, NFU4, NFU5, NHD1, NHL12, NHL2, NHL3, NIA1, NIA2, NIMIN-2, NIP5;1, NIP6;1, NKS1,
NLP7, NOI, NP2, NP3, NRAMP2, NRPB7, NRPD7, NRS/ER, NRT1.1, NRT2.5, NRT2.7, NSH3, NSP1, NTMC2T5.2, NTRA, NTRB, NTRC, OBE1, OBP1, OBP3, OBP4, OCT5, OEP16-1, OFP1, OFP16,
OFP7, OGG1, OPCL1, OPR1, OPS, OPT4, OPT8, ORA47, ORP1C, OXA1, OXS2, P1R3, p24delta5, P58IPK, PAA1, PAB3, PAB4, PAB6, PAB8, PAD2, PAL1, PAO1, PAO3, PAP25, PAP8,
PARVUS, PCL1, PCS1, PDC2, PDC3, PDCB4, PDE331, PDE334, PDF1.5, pEARLI4, PERK12, PERK13, PERK14, PERK15, PERK5, PERK6, PERK8, PES2, PEX11C, PEX6, PFA-DSP2, PFK2, PG1, PG2, PGA4,
PGDH, PGIP1, PGIP2, PGL2, PGL34, PGPS2, PHB3, PHOT1, PHOT2, Phox1, PHR1, PHS1, PHT1;7, PHT1;8, PHT4;2, PHT4;3, PHYA, PHYB, PI-4KBETA2, PI4K GAMMA 1, PIA1, PIF4, PIL1, PIL5, PIN1,
PIN4, PIP1;4, PIP5K6, PLA-I{beta]2, PLC5, PLDBETA1, PLDDELTA, PLL1, PLP3a, PLP5, PLP6, PLP8, PLP9, PLSP1, PMAT2, PME1, PME3, PME38, PME61, PMEPCRF, POM1, PP2C5, PP2CG1, PPa4, PPC3,
PPDK, pPLAIIIbeta, PPX1, PRA1.B1, PRA1.B2, PRA1.B4, PRA1.G1, PREP2, PRK6, PRP2, PRP4, PRX52, PRXR1, PS1, PSAT1, PSB27, PSBO1, PSBP-1, PTAC13, PTAC17, PTAC9, PTL, PTR1, PUB12, PUB23,
PUB26, PUB38, PUB43, PUB45, PUB9, PUM20, PUP4, PUT2, PWP2, PXY, PYD4, PYL13, PYL2, PYL6, PYL7, QUA1, QWRF2, RAB1C, RABA1g, RABA5b, RABA5E, RABB1C, RABH1d, RAD23A, RAD23B,
RALFL24, RALFL29, RALFL34, RAP2.1, RAP2.10, RAP2.6, RAP2.9, RAS1, RBL3, RBP31, RBP45B, RBP47C, RBP47C', RCA, RCAR1, RCF3, RD21A, RD22, RDUF2, RECQ4A, REF6, RHA1A, RHA3A, RHA3B, RHC2A,
RHD2, RHL1, RHL41, RHS17, RIBA2, RIE1, RKF3, RKL1, RKP, RLK, RLK1, RLK902, RLM3, RLP51, RMF, ROC3, ROF1, ROH1, ROPGEF1, ROPGEF11, ROXY1, RP2, RPL, RPS11-BETA, RRP4,
RRP41, RSL1, RSW10, RSZ22, RTFL1, RTNLB13, RUP2, RUS1, RWA2, SADHU10-1, Sadhu4-2, SADHU7-1, SAHH2, SAM-2, SAPX, SAUR26, SAUR9, SBT3.3, SCAMP2, SCL3, SCL8, SCO3, SCPL7, SDH4, SERAT1;1,
SERAT2;1, SFC, SFR2, SGP2, SGT, SHM4, SHN2, SHN3, SHV2, SIP3, SK13, SK32, SK4, SKIP2, SKOR, sks15, sks5, SKS6, SKU5, SLD2, SLK1, SLOMO, smB, SMT2, SNOR77,
SOB5, SOL1, SOS5, SPA2, SPD1, SPHK2, SPL1, SPL8, SPT, SQE3, SR1, SRC2, SRF6, SRF7, SRF8, SRP3, SRPK4, SRS6, SS2, SS3, SSP5, STH, STN8, STO, STP1,
STP12, STR16, SUC2, SULTR3;2, SUN1, SUT2, SUVR2, SUVR4, SVP, SVR1, SVR7, SWEET12, SWI1, TAAC, TAF13, TAF15b, TAF2, TAG1, TAP38, TBL2, TBL23, TBL28, TBL41, TBL45, TBL5,
TCP1, TCP11, TCP14, TCP15, TCP17, TCP3, TCP4, TCP8, TEL2, TET3, TET6, TET9, TH8, TH9, THFS, TIC, TIFY7, TINY2, TIP2;2, TIP3;1, TLP-3, TLP1, TLP2, TOE3, TOR,
TPP2, TPPF, TPPG, TPPH, TPR12, TPR3, TPS03, TPS10, TRM11, TRM22, TRM25, TRM33, TSD2, TT12, TT5, TTL1, TTL3, TTN1, TUB4, UBC9, UBP19, UBP2, UCC3, UDG4, UGP1,
UGT72E2, UGT75B1, UGT78D2, UGT78D3, UGT85A5, UGT87A2, UGT89B1, UMAMIT19, UMAMIT20, UMAMIT43-psi, UMAMIT7, UNE18, UNE2, UNE7, UXS1, VFB1, VFB3, VHA-A, VHA-A1, VSR1, VSR4, WAG1, WAVH1, WDR5a, WES1,
WIH1, WOX1, WOX8, WPP1, WRKY18, WRKY28, WRKY3, WRKY49, WRKY57, WRKY58, WRKY6, WRKY69, WRKY7, WRKY8, XIA, XIB, XLG2, XRCC3, XRN3, XSP1, XT2, XTH20, XTH32, XTH4, XTH8,
XXT3, XXT5, YAB3, YKT61, YUC1, YUC4, YUC6, YUC7, ZF1, ZFHD1, ZFP4, ZFP8, ZIP5, ZIP8, ZW9, ZWI, ZYP1a
